Organism: Homo sapiens
Source: Enrichr library Rare Diseases AutoRIF Gene Lists
Set type: genes associated with a disease
Resource: https://amp.pharm.mssm.edu/geneshot/

Genes (176):
ABR, ADM, AKT2, ALMS1, ALPL, ALX4, ANG, ANXA3, ARC, ATP7A, BAX, BCR, BMI1, BMP2, BRCA1, BRCA2, C1QTNF3, C2, C3, C5, C6, CACNA2D2, CAD, CAPS, CASP3,
CASP8, CASP9, CBL, CBS, CCM2, CHAT, CISH, CKAP4, COL1A2, COL2A1, COL3A1, CRH, CTH, CYFIP2, CYP26A1, CYP26B1, DAO, DDIT3, DEFA1, DLX5, DMP1, DMPK, DOCK3, DPT, EDNRB,
EFNB1, EGF, EGFR, ESRP1, FAS, FERD3L, FES, FGF1, FGF10, FGF19, FGF2, FGF23, FGF4, FGF6, FGF7, FGF8, FGF9, FGFR1, FGFR2, FGFR3, FGFR4, FGR, FH, FLNB, FOS,
FRS2, G6PD, GCK, GLI1, GLI2, GLI3, GPC3, GRB2, HAND2, HDAC9, HP, IBSP, ID1, IDE, IHH, IL11RA, IL1RN, INHA, KIF7, KIN, KY, L1CAM, LEF1, LOX, MAGEA4,
MAP3K1, MAPK1, MAPKAPK3, MARCO, MEGF8, MITF, MLPH, MSC, MSX2, MYO5A, MYOD1, NDE1, NEUROD1, NODAL, OCA2, OLAH, PAH, PALM, PAX3, PELO, PIP, PLCG1, POLE, POLR1F, POR,
POSTN, PRKCA, PRPS1L1, PTER, PTH, PTN, PTPRC, PTPRO, PTPRZ1, RAB23, RAB27A, RARRES1, RBP4, RECK, RET, RHOA, RUNX2, SATB2, SCD, SHH, SHOX, SMAD1, SNAI1, SNAI2, SNX13,
SOX9, SP7, SPARC, SPP1, SRC, STAT1, STAT3, STRC, TBX18, TBX4, TBX5, TCF12, TCF3, TCF7L1, TG, TGFB3, THSD7A, TNF, TP63, TWIST1, TWIST2, TYR, VPS13B, WIF1, WNT3A,
WNT7A

Gene set: Kurczynski Casperson syndrome
